GO term: water channel activity
Species: Pseudomonas aeruginosa PAO1
Database: Gene Ontology annotations
Description: Enables the energy-independent facilitated diffusion of water through a transmembrane aqueous pore or channel.
Identifier: GO:0015250
Parent terms: is a water transmembrane transporter activity; is a channel activity
Aspect: molecular function
Evidence codes: IBA biological aspect of ancestor; IEA electronic annotation

Genes annotated directly (1):
- aqpZ (aquaporin Z): enables, IEA; IBA
